# ZNF30 (zinc finger protein 30)

Organism: Homo sapiens
Source: ChEA3 tissue library, adipose
Content: genes co-expressed with the factor in samples of this tissue

Co-expressed genes (300):
ZNF223, TMEM59, NAE1, ZMAT2, ZNF502, ZFP69, ZNF222, ZNF823, AIMP1, CCDC47, ZHX1-C8orf76, FSAF1, NSL1, MAT2B, ZNF18, SHLD1, MAGOH, ZBTB49, GTF3C6, BCCIP, ZNF833P, VPS45, SDCBP, NSMCE1, IMPACT,
ZNF461, LRRC23, PSME1, PHOSPHO2, LIN9, CUTC, VBP1, UBLCP1, WASHC3, OVGP1, MTCP1, TRMT1L, CETN3, SAAL1, RAD17, TPRKB, MTM1, ATG4A, ZNF143, ZFP1, THUMPD2, ZNF569, INTS14, USP39, SLC35A1,
ING3, ZNF420, LIPT2, CATSPER3, TRMT61B, MBIP, EIF2B3, LYLDT1, PRIMPOL, ABCB7, RP11-1365D11.1, ELL3, RP11-793H13.10, TRIT1, RWDD3, NAA50, BECN1, ZCWPW1, PLRG1, TCFL5, EPX, FUBP3, CANX, TRPC3, PPP1R8,
C11orf52, MPHOSPH6, VPS26A, SLC25A12, TSLIG2, ALKBH3, DCAF6, NUDT12, PDRG1, TRAPPC13, RAP1A, ZNF34, RHOA, CCDC112, LAMTOR2, PPP1R36, DNAJA2, AIRIM, PMF1-BGLAP, APOBEC3H, DHX40P1, RBM11, TATDN3, SNRPD2, SLC35D2,
ART5, RALB, CCDC25, PSMC3IP, RPS16, TMEM219, TNNT3, RNF183, AC002985.3, RP3-369A17.6, RP5-874C20.8, YWHABP2, GMDS, NT5C3AP1, ZNF670, RP11-169K16.8, AC074141.1, C6orf118, WFDC9, CTD-2026G22.1, MPO, ZIM2, PRRG2, SLC25A17, SPEM1,
UROD, MAEL, PRUNE1, TCN1, NSMCE2, KIF17, RIBC1, PYDC1, VDAC3, LRRC34, KRT17P5, PARN, DDX23, EIF1, MIER1, RBM34, FCN3, GABRD, ZNF530, TBATA, CHURC1-FNTB, RHOC, ALKBH8, S100A6, CTNNBL1,
TSKS, ANGPTL5, PIWIL4, C8G, FBXL5, ING4, ARPC4-TTLL3, CRYZ, MRPL47, MROH2B, VRK1, PKIG, KLHL12, KHK, RP11-343C2.11, VASP, IFT74, TRAIP, IFT46, UBE2F, HELQ, DNAAF11, GFRA3, LOC102724594, HSF2BP,
AQP7P3, UBA3, LBR, RPL28, GNPAT, SPMIP6, RAB2A, CCNP, ASB9, ZNF227, E2F6, FAM114A2, CPSF4L, NIF3L1, VWA2, GAL3ST1, RASAL1, TDRKH, TMEM87A, TRA2A, GYPA, RCBTB2, SPAG7, C1orf54, BST2,
MTMR14, THYN1, UFSP2, LYPLAL1, FASTKD1, PHF7, UMAD1, INTS9, TLE6, SH2D2A, TFAM, SCFD1, SNX4, MRPS22, RBAK-RBAKDN, NLRP6, HTRA2, ABLIM2, MYL6, MACO1, PBDC1, TMIGD3, LETMD1, SCOC, AGMO,
PAK1IP1, BBS4, ZNF622, SELENOS, MTIF3, CFAP61, TOR1AIP1, CAMLG, PCTP, MRPL39, NAP1L4, CXCL13, SH2D4B, CREB3L4, SAMM50, ZNF45, ZFP37, PABIR2, CCDC62, BMX, METTL4, DDX47, ACTR6, SLC10A7, ALDH3A1,
LRIF1, LENG1, CCNC, NHEJ1, ADAMDEC1, SPIN2B, UTP15, HTATIP2, DHX40, DDX24, RAB14, ARFIP1, AC002310.11, CATSPER2P1, CCNB1IP1, COX7A2, GOLGA5, QNG1, AK6, GKAP1, SAE1, UCHL5, ABHD6, CTNNAL1, CEP44,
DCTN2, HYLS1, POT1, OPTN, ZBED8, RNFT1, PTPN5, TMBIM6, FDXACB1, FASTKD3, DYNC1I1, CBR4, KRABD1, TMEM39B, YWHAB, RSPO2, IGLV8-61, BCAS2, HDDC2, CRACDL, NIPSNAP3A, REEP3, SAXO4, TM9SF3, INMT-MINDY4
